# sensitive to nigericin

Organism: Schizosaccharomyces pombe
Source: PomBase single-locus phenotype annotations

A phenotype observed in the vegetative growth phase of the life cycle in which cells show increased sensitivity to nigericin. Cells stop growing (and may die) at a concentration of nigericin that allows wild type cells to grow.

Genes whose perturbation gives this phenotype (2):
- vma1 (V-type ATPase V1 domain-containing subunit A): vma1delta (deletion, cell growth assay) PMID:23521895
- vma3 (V-type ATPase V0 subunit c (proteolipid subunit)): vma3delta (deletion, cell growth assay) PMID:23521895

Identifier: FYPO:0000757
Synonyms: hypersensitive to nigericin; sensitive to nigericin during vegetative growth
Parent terms: is a increased sensitivity to chemical during vegetative growth
